Organism: Homo sapiens
Source: Enrichr library ENCODE Histone Modifications 2015 (part 1 of 2)
Set type: genes marked by a histone modification in a cell type, from ChIP-seq
Resource: http://genome.ucsc.edu/ENCODE/downloads.html

Genes (3567):
A1BG, AADAT, AAK1, AARD, AASDH, ABAT, ABCA3, ABCC4, ABCD1, ABCE1, ABCG2, ABCG4, ABHD1, ABHD11, ABHD12B, ABHD14B, ABHD17B, ABHD18, ABHD6, ABLIM2, ABO, ABTB1, ACADS, ACIN1, ACOT12,
ACOT8, ACOX1, ACP1, ACP2, ACTC1, ACTG1, ACTRT3, ACVR1, ACY1, ACY3, ADAM23, ADAMTS14, ADAMTS19, ADAMTS5, ADAMTS7, ADAMTSL1, ADAMTSL3, ADAMTSL5, ADAT3, ADCY4, ADCY9, ADGB, ADGRA2, ADGRA3, ADGRF3,
ADGRG1, ADGRV1, ADIPOR1, ADISSP, ADM2, ADORA2B, ADPRH, ADPRM, ADRA1D, ADSL, ADSS1, AFAP1L2, AFG2A, AFMID, AGBL4, AGBL5, AGFG1, AGK, AGMAT, AGO2, AGPAT5, AGR2, AGTPBP1, AGTR1, AHCTF1,
AHI1, AHI1-DT, AIFM1, AIG1, AIMP2, AIP, AK4, AK9, AKAP13, AKAP5, AKAP7, AKAP8, AKIRIN2-AS1, AKR7A2, ALAD, ALDH1L1, ALDH5A1, ALDH9A1, ALDOC, ALG11, ALG8, ALK, ALKAL1, ALKAL2, ALKBH5,
ALKBH6, ALKBH7, ALS2, AMDHD1, AMIGO1, AMMECR1L, AMZ2P1, ANAPC1, ANAPC2, ANKDD1A, ANKK1, ANKRA2, ANKRD11, ANKRD16, ANKRD18A, ANKRD18B, ANKRD18DP, ANKRD20A11P, ANKRD20A5P, ANKRD27, ANKRD28, ANKRD31, ANKRD33B, ANKRD40, ANKRD45,
ANKRD63, ANKS1B, ANKS3, ANO6, ANOS1, ANPEP, ANTKMT, ANXA4, AOX1, AP1S3, AP3B1, AP4E1, AP4S1, AP5B1, AP5Z1, APAF1, APBB1, APBB2, APBB3, APH1A, APH1B, APIP, APLN, APOBEC3B, APOLD1,
APOM, APP, AR, ARAP3, ARFGEF1, ARFGEF3, ARFIP2, ARHGAP11A, ARHGAP11B, ARHGAP26, ARHGAP31, ARHGAP32, ARHGAP33, ARHGAP40, ARHGAP44, ARHGEF11, ARHGEF17, ARHGEF19, ARHGEF26-AS1, ARHGEF37, ARHGEF7, ARID1A, ARID2, ARID3A, ARID5B,
ARIH2, ARIH2OS, ARL1, ARL14, ARL6, ARL6IP6, ARMC2, ARMC3, ARMC5, ARMC6, ARMCX5-GPRASP2, ARMH4, ARPC4, ARPP19, ARRB1, ARRB2, ARSK, ART5, ARVCF, AS3MT, ASAH2B, ASAP1, ASB3, ASF1B, ASPHD2,
ASPSCR1, ASTE1, ASTN2, ASXL1, ASXL3, ATAD1, ATAD2, ATAD3A, ATAD3B, ATF6, ATG10, ATG2B, ATG3, ATG9A, ATOSA, ATP10D, ATP12A, ATP1B2, ATP23, ATP5MC1, ATP5ME, ATP6AP2, ATP8A1, ATP8B3, ATRAID,
ATRNL1, ATXN2, AUNIP, AURKB, AUTS2, AVL9, B4GALNT4, B4GALT6, B9D1, B9D2, BACE2, BAHD1, BAIAP2, BANF1, BATF2, BAZ1A, BBS4, BCAP29, BCAS3, BCAT2, BCKDHA, BCL2L1, BCL3, BCO1, BCR,
BCS1L, BEAN1, BHLHE41, BID, BIRC3, BLM, BLOC1S6, BMAL2, BMF, BMP2, BMP3, BMP8A, BMPER, BMPR2, BMS1, BMS1P4, BOC, BOD1L1, BOK, BOK-AS1, BOLA3, BOLA3-DT, BORA, BORCS8, BORCS8-MEF2B,
BPGM, BPHL, BPNT1, BRAP, BRD3, BRIX1, BRME1, BRWD1, BSCL2, BSDC1, BSN, BSN-DT, BST1, BTBD9, BTD, BTN3A1, BTN3A2, BTN3A3, BYSL, C10orf53, C11ORF48, C11orf52, C11orf91, C12orf56, C14orf119,
C14orf39, C19orf44, C19orf48P, C1orf122, C1orf159, C1orf174, C1orf220, C1orf35, C1orf53, C1orf56, C1orf74, C1R, C1RL-AS1, C20orf96, C21orf58, C2CD4C, C3, C3orf62, C3orf70, C5orf22, C5orf63, C6orf141, C6orf52, C8orf33, C8orf48,
C8orf58, C9orf78, CA11, CA12, CA5B, CA9, CABCOCO1, CACFD1, CACHD1, CACNA1C, CACNA2D1, CACNB4, CACYBP, CADM2, CADM4, CAHM, CALCB, CALCRL, CALM2, CAMK1D, CAMK2N2, CAMKMT, CAMSAP1, CAP2, CAPN1,
CAPN10, CAPRIN2, CAPS2, CAPZA1, CARD8-AS1, CARINH, CARMIL3, CASKIN1, CASP14, CASP8AP2, CASP9, CAST, CASTOR3P, CASZ1, CATSPER2P1, CATSPERE, CATSPERQ, CBLL1, CBS, CBX6, CBX8, CCDC102B, CCDC117, CCDC121, CCDC122,
CCDC124, CCDC13, CCDC136, CCDC137, CCDC138, CCDC142, CCDC146, CCDC157, CCDC169, CCDC169-SOHLH2, CCDC171, CCDC174, CCDC180, CCDC181, CCDC186, CCDC22, CCDC28A, CCDC28B, CCDC3, CCDC57, CCDC61, CCDC63, CCDC68, CCDC71, CCDC74B,
CCDC77, CCDC82, CCDC85B, CCDC88C, CCDC9, CCDC97, CCNJ, CCNT1, CCS, CCT6A, CCT7, CCZ1, CCZ1B, CD24, CD44, CDC123, CDC14A, CDC14B, CDC20B, CDC25A, CDC26, CDC42EP3, CDC42EP5, CDC50B, CDCA2,
CDH10, CDH15, CDH2, CDHR1, CDK11A, CDK11B, CDK13, CDK19, CDK2AP2, CDK5R2, CDK6, CDKL2, CDKL3, CDKN2B-AS1, CDNF, CDON, CDT1, CDYL2, CEACAM1, CECR2, CECR7, CELF5, CELF6, CELSR2, CEMIP,
CENATAC, CENPBD1P, CENPK, CENPM, CENPO, CENPT, CEP162, CEP164, CEP170, CEP41, CEP57L1, CEP68, CEP70, CEP78, CEP83, CEP97, CERCAM, CERS2, CERT1, CETN3, CFAP119, CFAP144, CFAP161, CFAP221, CFAP263,
CFAP299, CFAP43, CFAP44, CFAP53, CFAP65, CFAP68, CFAP69, CFAP77, CFAP91, CFAP97, CGGBP1, CGREF1, CHAC1, CHAF1B, CHCHD1, CHCHD5, CHCHD6, CHD3, CHFR, CHLSN, CHMP6, CHN1, CHORDC1, CHRAC1, CHRD,
CHRDL1, CHRNA5, CHRNB2, CHST13, CHST3, CHST6, CHST9, CHSY1, CHTF8, CIART, CIB2, CIDECP1, CIMIP2C, CIMIP5, CIPC, CIRBP-AS1, CITED1, CKAP2, CLASP1, CLBA1, CLCF1, CLCN4, CLDN11, CLDN7, CLEC2B,
CLGN, CLHC1, CLIC3, CLN3, CLN5, CLP1, CLPB, CLPSL2, CLPTM1, CLPTM1L, CLPX, CLSTN1, CLSTN3, CLTC, CLTCL1, CLVS2, CLXN, CLYBL, CMPK2, CMSS1, CMTM7, CNIH3, CNNM2, CNOT3, CNOT6L,
CNOT8, CNOT9, CNPY3, CNR1, CNRIP1, CNTN5, CNTNAP1, CNTNAP3, COA5, COA6, COA8, COBL, COG1, COL14A1, COL18A1, COL19A1, COL21A1, COL4A1, COL4A2, COL5A1, COL6A4P1, COL7A1, COL8A1, COLCA1, COMMD10,
COPA, COPE, COPG1, COPS8, COQ2, COQ6, COQ8B, COQ9, CORO1A, CORO1B, CORO2B, CORO7, CORO7-PAM16, COX4I1, COXFA4L3, CPAMD8, CPE, CPEB1, CPEB2, CPED1, CPLX1, CPNE8, CPOX, CPSF3, CPSF7,
CPTP, CR1L, CRACDL, CRACR2A, CRAMP1, CREB3L1, CREBBP, CRELD1, CRELD2, CRIP3, CRISPLD2, CROCC, CRY1, CRY2, CRYAB, CRYBB2P1, CRYGN, CRYL1, CRYZ, CSAD, CSF1R, CSNK1E, CSRP1, CSTF1, CSTF2,
CT62, CTBP1-DT, CTBP2, CTC1, CTDNEP1, CTDP1, CTDSP2, CTDSPL, CTDSPL2, CTF1, CTHRC1, CTNND2, CTNS, CTPS1, CTSF, CTSV, CTTNBP2NL, CTU2, CUL3, CUX1, CWH43, CX3CL1, CXCL2, CXCL3, CXCR4,
CXXC1, CXXC4, CYB561A3, CYB5D1, CYB5D2, CYFIP1, CYGB, CYP24A1, CYP2J2, CYP2S1, CYP2U1, CYP46A1, CYP4F11, CYP4V2, CYP51A1, CYRIA, CYRIB, DAAM2, DACT1, DAGLA, DALRD3, DAPK2, DAPK3, DAPL1, DAW1,
DBNDD1, DCAF6, DCC, DCLK2, DCLRE1A, DCPS, DCTN5, DCUN1D3, DCXR, DDIT4L, DDO, DDR2, DDX1, DDX11L2, DDX39B, DDX3X, DDX42, DDX54, DDX59, DDX60, DEAF1, DECR1, DEDD, DELE1, DENND3,
DENND6B, DESI1, DET1, DFFB, DGAT2, DGCR6, DGCR6L, DGCR8, DGKG, DGKI, DHCR7, DHDH, DHFR2, DHRS1, DHRS12, DHRS4L1, DHRS4L2, DHX29, DHX30, DHX38, DHX57, DIAPH2, DIP2A, DIPK1B, DIPK2A,
DIRAS2, DIS3, DIS3L, DIS3L2, DISC1, DISP2, DISP3, DIXDC1, DKK1, DKK2, DLEC1, DLEU2, DLG1, DLG4, DLGAP1, DLGAP1-AS1, DLX6, DMAC2L, DMAP1, DMD, DMGDH, DMRTA2, DMXL1, DNAAF11, DNAAF19,
DNAAF8, DNAH11, DNAH12, DNAH6, DNAH7, DNAH8, DNAI1, DNAJB12, DNAJC28, DNAJC4, DNAJC6, DNAJC7, DNAL1, DNALI1, DNM1, DNMT3B, DNPEP, DOCK1, DOCK2, DOCK3, DOK6, DOK7, DOLK, DORIP1, DPAGT1,
DPF2, DPH3, DPH6, DPM1, DPY19L2, DPY19L2P4, DPY19L3, DPYSL2, DQX1, DR1, DRAM1, DRC1, DRC11, DRC2, DRC5, DROSHA, DSG2, DSTN, DTX3, DTX3L, DUOX1, DUOXA2, DUSP15, DUSP19, DUSP2,
DUT, DYDC1, DYDC2, DYNC1I1, DYNC2I1, DYNC2I2, DYNLRB2, DYNLT2, DYNLT4, DYRK1A, DZIP1L, E2F2, E2F6, E2F8, EBF3, EBF4, ECD, ECI1, ECRG4, EDEM2, EDEM3, EDF1, EDIL3, EDN1, EDN2,
EEF1AKMT2, EEF1B2, EEF1D, EEF1DP3, EEIG2, EEPD1, EFCAB13, EFCAB7, EFHD1, EFNA3, EFNA4, EFNB2, EFNB3, EGFEM1P, EGR3, EGR4, EHHADH, EIF1AD, EIF1AX, EIF2B4, EIF3I, EIF3L, EIF4E1B, EIF4ENIF1, EIF5A,
ELAPOR1, ELAVL2, ELF4, ELL3, ELMO2, ELMOD1, ELOB, ELOVL3, ELOVL5, ELOVL6, ELP1, ELP2, ELP4, ELP6, EMC4, EMC7, EMC8, EMID1, EML1, EML5, EMSY, ENDOG, ENDOV, ENKD1, ENO2,
ENO4, ENOSF1, ENPP1, ENTPD3-AS1, EOGT, EOMES, EP300, EPAS1, EPB41L4A, EPC2, EPG5, EPHA7, EPHB2, EPM2A, EPN2, EPSTI1, ERAP1, ERBB3, ERC1, ERC2, ERCC1, ERCC6L2-AS1, ERCC8, ERG28, ERICH6,
ERLEC1, ERLIN1, ERMAP, ERMARD, ERP44, ESPL1, ESRP1, ESRP2, ETNK2, ETS1, EVC, EVI2B, EVPLL, EXOC3, EXOSC8, FA2H, FAABTP, FAAP100, FAAP24, FABP5P3, FADS6, FAF2, FAHD2A, FAHD2B, FAM114A2,
FAM117B, FAM120A2P, FAM124A, FAM149A, FAM149B1, FAM161A, FAM161B, FAM167A, FAM171A1, FAM184B, FAM185A, FAM201A, FAM219B, FAM222A, FAM47E, FAM47E-STBD1, FAM50B, FAM53A, FAM66D, FAM78B, FAM81A, FAM86B1, FAM89B, FAM91A1, FANCA,
FANCB, FANCD2, FANCM, FAS-AS1, FASTKD2, FAU, FAXC, FBLN1, FBLN7, FBRSL1, FBXL13, FBXL15, FBXL19, FBXL21P, FBXL6, FBXL7, FBXL8, FBXO10, FBXO11, FBXO25, FBXO39, FBXO4, FBXO44, FBXO45, FBXO47,
FBXO48, FBXW11, FBXW7, FCHSD1, FCSK, FDX1, FDX2, FDXR, FEM1B, FER1L5, FGF13, FGF14-IT1, FGF2, FGF22, FGF8, FGFR1, FHAD1, FHIP1A, FIBCD1, FIG4, FIGN, FIS1, FJX1, FKBP14, FKBP15,
FKBP8, FKRP, FLJ16779, FLJ34208, FLJ35024, FLJ35946, FLJ36777, FLT3, FLT3LG, FLVCR2, FLYWCH2, FMC1, FMNL1, FMNL2, FMO4, FMO5, FOCAD, FOXA1, FOXD3, FOXI3, FOXO4, FOXP1, FRA10AC1, FREM2, FRMD3,
FRMD5, FRMPD1, FRMPD4, FRY, FRZB, FSD1, FST, FSTL3, FTL, FTSJ3, FUNDC2, FUT2BP, FUZ, FXR1, FYRD1, FYTTD1, FZD2, FZD8, FZD9, G0S2, G6PD, GABARAPL2, GABPB1, GABPB1-IT1, GABPB2,
GABRA2, GADD45G, GADL1, GALNS, GALNT10, GALNT16, GALNT5, GALNT6, GARIN5A, GARS1, GATA4, GATAD1, GBGT1, GBP2, GCHFR, GCOM1, GDAP1, GDF5, GDF7, GDNF, GDPD5, GEMIN8P4, GEN1, GFPT2, GFRA2,
GGA1, GGPS1, GGT7, GID8, GIMAP2, GINM1, GINS2, GIPR, GJA3, GJB6, GJC3, GLB1L, GLB1L2, GLIDR, GLIPR1L1, GLIPR2, GLMN, GLOD4, GLRA2, GLRA3, GLS2, GLT8D1, GLUD2, GLUL, GLYCTK,
GMPPA, GMPR, GNAI3, GNAO1, GNAS, GNG5, GNG7, GNG8, GNL3, GNMT, GNS, GOLGA1, GOLGA2, GOLT1A, GOT1, GPAM, GPAT3, GPAT4, GPATCH1, GPATCH4, GPC2, GPN1, GPN3, GPR107, GPR160,
GPR161, GPR19, GPR27, GPR3, GPR37, GPR75, GPR75-ASB3, GPR83, GPRASP3, GPRC5B, GPS1, GPSM1, GPX1, GPX7, GRAMD1B, GRAMD2A, GRB14, GRHL1, GRHL2, GRHPR, GRIA2, GRIN2A, GRK5, GRWD1, GSC,
GSDMD, GSR, GSTM4, GSTO2, GSTP1, GSTZ1, GTF2A1, GTF2E1, GTF2F1, GTF2H1, GTF2H2C, GTF2H2C_2, GTF2H3, GTF3C2, GTF3C6, GTPBP10, GTPBP3, GULP1, GUSBP5, GXYLT2, GYG1, GYS1, H2AC12, H2AC13, H2AC14,
H2AC15, H2AC20, H2AC21, H2AC4, H2BC12, H2BC15, H2BC18, H2BC26, H2BC6, H2BC8, H2BC9, H2BP1, H3C2, H3C3, H3C7, H4C1, H4C3, H4C9, HAAO, HACD2, HACD4, HACL1, HAND1, HAND2, HAP1,
HAPLN3, HAPSTR1, HAR1B, HARS2, HAS2, HBP1, HCFC1, HCN3, HDAC11, HDAC3, HDAC4, HDAC5, HDAC7, HDGFL2, HDHD3, HEATR5B, HEATR6, HECTD1, HECTD2, HECTD3, HECTD4, HEG1, HELQ, HELZ, HERC1,
HERC3, HERC5, HERPUD1, HES7, HEXA, HEXA-AS1, HEXD, HEXIM1, HEY1, HHEX, HIGD2A, HIGD2B, HINT2, HIP1, HIP1R, HIPK1, HIPK3, HIRA, HIVEP1, HLA-L, HLCS, HMGN4, HMMR, HMSD, HNRNPUL2,
HNRNPUL2-BSCL2, HOTTIP, HOXA13, HOXA4, HOXA6, HOXC8, HOXC9, HOXD1, HPCAL4, HPDL, HPS4, HPS5, HRH2, HRK, HS3ST2, HS3ST3B1, HS6ST3, HSD11B2, HSD17B11, HSD17B3, HSD17B7, HSD17B7P2, HSD3B7, HSD52, HSDL2,
HSF2BP, HSPA12A, HSPA6, HSPA7, HTATSF1, HTR1B, HTR1D, HTR2A, HTR7, HTR7P1, HTRA1, HTRA2, HTT-AS, HYAL3, HYDIN, HYI, ICE1, ICOSLG, ID3, ID4, IDE, IDH2, IDH3G, IDI1, IDNK,
IER5, IFI44, IFI44L, IFIT1, IFIT2, IFNLR1, IFT122, IFT172, IFT22, IFT25, IFT52, IFT56, IFT70A, IFT70B, IFT74, IFT80, IFT88, IGFBP3, IGFBPL1, IGSF9, IGSF9B, IL10RA, IL11RA, IL12A, IL1RAPL2,
IL31RA, IL6, IL6R, ILDR2, ILF2, IMMP1L, IMMT, IMP4, IMPA2, IMPDH1, INAFM1, INAVA, ING1, ING5, INGX, INKA2, INPP4B, INPP5E, INPP5J, INSYN2B, INTS11, INTS4, INTS8, INTU, IQCC,
IQGAP2, IQSEC3, IQUB, IRAK3, IRF2, IRGQ, IRS1, IRS4, IRX1, IRX3, IRX5, IRX6, ISG15, ISL1, ISM2, ISY1, ISY1-RAB43, ISYNA1, ITFG1, ITGA1, ITGA10, ITGAV, ITGB3BP, ITGB6, ITM2C,
ITPA, ITPR2, ITSN1, IVL, JADE1, JADE2, JAZF1-AS1, JCAD, JDP2, JHY, JMJD6, JOSD1, JOSD2, JRK, JTB, KANK3, KAT2B, KAT6A, KAT6B, KATNB1, KAZN, KBTBD3, KBTBD6, KCND2, KCNE3,
KCNF1, KCNH1, KCNH2, KCNH4, KCNIP4, KCNJ11, KCNJ12, KCNK6, KCNMB4, KCNS2, KCTD11, KCTD12, KCTD14, KCTD15, KCTD20, KCTD21, KCTD5, KCTD7, KDELR3, KDF1, KDM1B, KDM4A, KDM5A, KDR, KHDRBS3,
KHNYN, KIAA0040, KIAA0319, KIAA0513, KIAA0586, KIAA1586, KIAA1958, KIF11, KIF13B, KIF18B, KIF1B, KIF24, KIF5A, KIF5C, KIF6, KIF9, KIF9-AS1, KIRREL2, KLC4, KLF12, KLF13, KLF15, KLF2, KLF7, KLHDC1,
KLHDC8B, KLHDC9, KLHL17, KLHL18, KLHL22, KLHL26, KLHL32, KLK7, KNDC1, KPNA3, KPNA5, KPTN, KRABD3, KRIT1, KRT10-AS1, KRT18, KRT23, KRT6B, KRT8, KRTCAP2, KY, LACC1, LAD1, LAMA5, LAMC1,
LAMC2, LAMC3, LAMTOR5, LAP3, LAPTM4A, LAPTM4B, LARP1B, LATS1, LBH, LBX1, LCE1C, LCE1E, LCMT1, LCN2, LCORL, LDAH, LDB1, LEMD2, LENG1, LENG8, LENG9, LETM1, LGALSL, LGI2, LGR4,
LGR5, LHX2, LHX9, LIG1, LIG3, LIMA1, LIMCH1, LIMD2, LIN52, LIN9, LINC00173, LINC00240, LINC00265, LINC00466, LINC00471, LINC00475, LINC00479, LINC00518, LINC00526, LINC01138, LINC01465, LINC01530, LINC01546, LINC01550, LINC01555,
LINC02872, LINGO3, LIPT1, LIPT2, LIX1L, LLGL1, LLGL2, LLPH, LMAN2, LMCD1, LMNTD1, LMOD1, LNPEP, LNX1, LOC100127983, LOC100128071, LOC100128252, LOC100128338, LOC100128398, LOC100128640, LOC100129250, LOC100129427, LOC100130557, LOC100130581, LOC100130855,
LOC100130950, LOC100130987, LOC100130992, LOC100131067, LOC100131176, LOC100131366, LOC100131655, LOC100132352, LOC100132707, LOC100133315, LOC100133612, LOC100133957, LOC100133991, LOC100134368, LOC100134713, LOC100190938, LOC100268168, LOC100286793, LOC100287015, LOC100287177, LOC100287482, LOC100288069, LOC100288428, LOC100288432, LOC100288748,
LOC100289509, LOC100289561, LOC100294362, LOC100302401, LOC100302640, LOC100379224, LOC100499177, LOC100499484, LOC100505658, LOC100505666, LOC100505681, LOC100505702, LOC100505715, LOC100505854, LOC100505894, LOC100505933, LOC100506033, LOC100506190, LOC100506233, LOC100506368, LOC100506394, LOC100506451, LOC100506649, LOC100506660, LOC100506686,
LOC100506746, LOC100506844, LOC100507055, LOC100507217, LOC100507401, LOC100507462, LOC100507466, LOC100507557, LOC100507589, LOC100630918, LOC100630923, LOC100652739, LOC144486, LOC148413, LOC148709, LOC152225, LOC152742, LOC154761, LOC158572, LOC202181, LOC219347, LOC220729, LOC220906, LOC255130, LOC283050,
LOC283089, LOC283104, LOC283143, LOC283194, LOC283481, LOC284385, LOC284648, LOC284798, LOC285074, LOC285375, LOC286059, LOC286189, LOC286190, LOC338799, LOC340544, LOC344967, LOC375190, LOC375196, LOC375295, LOC387723, LOC388630, LOC389033, LOC389705, LOC391322, LOC400456,
LOC400752, LOC400891, LOC401109, LOC402160, LOC439949, LOC439994, LOC440356, LOC440434, LOC440700, LOC441242, LOC541471, LOC554223, LOC643037, LOC643201, LOC643650, LOC643733, LOC643770, LOC643988, LOC644248, LOC645431, LOC645513, LOC646762, LOC646862, LOC646903, LOC647323,
LOC728012, LOC728024, LOC728084, LOC728392, LOC728613, LOC728819, LOC729156, LOC729234, LOC729852, LOC730091, LOC730101, LOC731223, LOC92249, LOC93622, LPAR2, LPCAT4, LPIN3, LRAT, LRBA, LRCH3, LRIG1, LRIG3, LRRC14, LRRC42, LRRC56,
LRRC75A, LRRC8B, LRRC8C-DT, LRRK2, LRTOMT, LRWD1, LSM3, LSM7, LTBP1, LTBP3, LUZP2, LY6E-DT, LYAR, LYPD5, LYPD6B, LYRM1, LYRM2, LYRM4, LYRM7, LYSET, LYSMD1, LYSMD2, LZTR1, MACF1, MACROD1,
MACROH2A2, MADD, MAEA, MAFB, MAGI2-AS3, MAIP1, MALT1, MAML1, MAN1B1, MANEAL, MANSC1, MAP1LC3B2, MAP1S, MAP2K2, MAP2K7, MAP3K1, MAP3K10, MAP3K13, MAP3K15, MAP3K21, MAP3K3, MAP3K5, MAP3K6, MAP4, MAP7,
MAP7D2, MAPK1, MAPK7, MAPKAPK5, MARCHF4, MARCHF8, MARCHF9, MAST2, MASTL, MAT2B, MATCAP2, MATR3, MAU2, MB21D2, MBD2, MBD3, MBD4, MBD6, MBLAC1, MBNL3, MBTPS1, MC1R, MCIDAS, MCM8, MCMBP

Gene list: H3K4me3 mammary epithelial cell hg19
